DPM1 (Homo sapiens): relations recorded in MSigDB transcription factor motif sets

DPM1 has its expression controlled by ELK1; FOXO4; GABPA; GABPB2; NFIL3.